Organism: Homo sapiens
Source: Rat Genome Database disease ontology annotations
Evidence codes: IAGP association of genotype and phenotype

Genes annotated directly (1):
- NUP85 (nucleoporin 85): IAGP from ClinVar; IAGP from OMIM; IAGP from ClinVar PMID:25741868; 1 more

Disease: nephrotic syndrome type 17
A familial nephrotic syndrome that has material basis in by homozygous or compound heterozygous mutation in the NUP85 gene on chromosome 17q25.
Identifier: DOID:0080392
Synonyms: NPHS17; NUP85-RELATED CONDITION
Parent terms: is a autosomal recessive disease; is a familial nephrotic syndrome
